Organism: Caenorhabditis elegans
Source: WormEnrichr library Coexpression Predicted GO Biological Process 2018
Set type: genes predicted for the term from their co-expression with genes already linked to it

Genes (200):
cca-1, lgc-50, gap-1, acr-5, hif-1, pck-1, eat-4, ser-4, pdfr-1, nsf-1, unc-80, egl-10, egl-21, camt-1, hda-4, hlh-11, tbc-14, unc-26, nep-2, odr-3, slo-1, ubc-8, flp-1, unc-32, ccb-1,
M03C11.1, trk-1, unc-2, amt-3, prk-1, olrn-1, tbc-17, lgc-56, ncx-4, aex-3, par-1, marc-5, ser-3, pde-1, F10E7.9, acy-2, gar-2, egl-19, unc-10, nca-2, ida-1, madf-9, mef-2, K02F3.2, Y70G10A.3,
gcy-15, saeg-1, fbxl-1, tub-2, unc-43, ubc-17, egl-2, unc-18, gnrr-4, pde-3, clip-1, mca-3, ubc-21, grk-2, tat-2, plx-1, plc-1, lin-2, flp-3, trp-2, ppm-2, unc-49, dgk-1, lgc-46, cccp-1,
dop-2, tyra-3, pde-4, ptp-3, mnk-1, daf-5, rimb-1, aat-5, gbb-1, egl-8, glc-3, slo-2, unc-104, unc-17, mgl-2, spsb-1, nxf-1, cab-1, rpm-1, lgc-39, ckr-2, unc-9, unc-7, unc-14, let-756,
cdka-1, dlk-1, klu-1, npr-28, sma-9, nlp-14, ceh-24, snt-4, tbc-16, gcy-7, tom-1, unc-36, trp-1, glr-3, mod-1, nkb-1, egl-4, dop-5, twk-39, kcnl-2, mgl-3, kin-1, abts-3, ceh-18, klu-2,
unc-11, snt-5, dkf-2, unc-79, gpa-3, catp-7, ist-1, zfh-2, kin-2, lin-59, tbc-8, cpna-5, unc-103, Y92H12A.2, jnk-1, gar-1, clp-1, rig-6, odr-10, gpa-7, unc-77, jph-1, tpa-1, sbt-1, rbf-1,
unc-16, flp-18, pkc-1, rab-3, ceh-14, sta-1, ncr-1, daf-8, cwp-5, pde-6, avr-14, sulp-1, F21D12.3, rabx-5, tax-6, unc-73, nhr-6, unc-64, ace-2, cha-1, ser-1, dyn-1, ptl-1, cho-1, zfp-1,
npr-3, lin-14, dop-1, cpna-4, K11H12.9, gpcp-1, twk-7, kpc-1, gbb-2, unc-31, K09E9.4, daf-4, sma-10, unc-13, unc-53, ckk-1, gcy-28, cal-4, kcc-2, cfi-1, eat-6, daf-37, rbc-1, qui-1, F54C9.7

Gene list: regulation of neuromuscular synaptic transmission (GO:1900073)
